# fatty acid elongation

Organism: Danio rerio
Source: ZFIN single-gene phenotypes, by affected structure or process
Aspect: biological process

The elongation of a fatty acid chain by the sequential addition of two-carbon units.

Genes whose perturbation gives this phenotype (2):
- elovl6 (ELOVL fatty acid elongase 6): (disrupted) elovl6<zf3197/zf3197> (AB) ZDB-PUB-200426-4
- srebf1 (sterol regulatory element binding transcription factor 1): (increased process quality) srebf1<biu101/biu101> (AB) ZDB-PUB-201020-51

Identifier: GO:0030497
Parent terms: is a fatty acid biosynthetic process
